# PMC2258184-gb-2007-8-11-r240-S7.xls-up Regulated EB To BC-Symbol

Organism: Homo sapiens
Source: Enrichr library Rummagene signatures
Set type: gene sets mined from supplementary tables of open-access papers
Resource: https://rummagene.com/

Labelled up (56):
- SYNPO2 (synaptopodin 2)
- HBE1 (hemoglobin subunit epsilon 1)
- SNCA (synuclein alpha)
- NFE2 (nuclear factor, erythroid 2)
- SPTA1 (spectrin alpha, erythrocytic 1)
- HBG1 (hemoglobin subunit gamma 1)
- TUBB1 (tubulin beta 1 class VI)
- BLVRB (biliverdin reductase B)
- FECH (ferrochelatase)
- HBG2 (hemoglobin subunit gamma 2)
- HEMGN (hemogen)
- GFI1B (growth factor independent 1B transcriptional repressor)
- NPL (N-acetylneuraminate pyruvate lyase)
- HBD (hemoglobin subunit delta)
- GYPE (glycophorin E (MNS blood group))
- TFRC (transferrin receptor)
- UCP2 (uncoupling protein 2)
- GATA1 (GATA binding protein 1)
- HBA1 (hemoglobin subunit alpha 1)
- AKR1C4 (aldo-keto reductase family 1 member C4)
- HBZ (hemoglobin subunit zeta)
- ALAS2 (5'-aminolevulinate synthase 2)
- TENT5C (terminal nucleotidyltransferase 5C)
- KLF1 (KLF transcription factor 1)
- RHAG (Rh associated glycoprotein)
- EMCN (endomucin)
- AKR1C3 (aldo-keto reductase family 1 member C3)
- ERMAP (erythroblast membrane associated protein (Scianna blood group))
- AKR1C1 (aldo-keto reductase family 1 member C1)
- RELN (reelin)
- BMP2K (BMP2 inducible kinase)
- CPEB4 (cytoplasmic polyadenylation element binding protein 4)
- HBQ1 (hemoglobin subunit theta 1)
- PLEK (pleckstrin)
- AKR1C2 (aldo-keto reductase family 1 member C2)
- RCL1 (RNA terminal phosphate cyclase like 1)
- XK (X-linked Kx blood group antigen, Kell and VPS13A binding protein)
- SLC4A1 (solute carrier family 4 member 1 (Diego blood group))
- AFP (alpha fetoprotein)
- ABCB10 (ATP binding cassette subfamily B member 10)
- GYPB (glycophorin B (MNS blood group))
- HCN3 (hyperpolarization activated cyclic nucleotide gated potassium channel 3)
- PCGF5 (polycomb group ring finger 5)
- PARM1 (prostate androgen-regulated mucin-like protein 1)
- TAL1 (TAL bHLH transcription factor 1, erythroid differentiation factor)
- MBD2 (methyl-CpG binding domain protein 2)
- EPB42 (erythrocyte membrane protein band 4.2)
- MIMS2 (mitochondrial inner membrane structural 2)
- SLC25A37 (solute carrier family 25 member 37)
- ANK1 (ankyrin 1)
- GYPA (glycophorin A (MNS blood group))
- HBA2 (hemoglobin subunit alpha 2)
- HBB (hemoglobin subunit beta)
- CCND3 (cyclin D3)
- LXN (latexin)
- RGCC (regulator of cell cycle)

Study: PMC2258184
